# Limbic Encephalitis

Organism: Homo sapiens
Source: Harmonizome dataset DisGeNET Gene-Disease Associations
Set type: disease
Association: gene-disease associations curated from genetic association studies
Measurement: genetic association by data aggregation from genome-wide association and other genetic association studies

Genes (26):
ADAM22, AK5, AMPH, ARHGAP26, BRSK2, CNTNAP2, DPYSL4, DPYSL5, ENO1, EPB41L2, FGF21, GABBR1, GAD1, GAD2, GDF15, GRM5, HLA-DQB1, HLA-DRB1, LGI1, MOG, PMPCA, SH2D1A, SMUG1, SOX1, SYN1,
TCL1B

Link: https://www.disgenet.org/browser/0/1/0/C4706583
